# intestinal cholesterol absorption

Organism: Canis lupus familiaris
Source: Gene Ontology annotations
Aspect: biological process
Evidence codes: IBA biological aspect of ancestor; IEA electronic annotation

Uptake of cholesterol into the blood by absorption from the small intestine.

Genes annotated directly (4):
- CD36 (CD36 molecule): involved in, IEA
- LIMA1 (LIM domain and actin binding 1): involved in, IEA
- NPC1 (NPC intracellular cholesterol transporter 1): involved in, IBA; IEA
- NPC1L1 (NPC1 like intracellular cholesterol transporter 1): involved in, IBA; IEA

Identifier: GO:0030299
Parent terms: is a intestinal lipid absorption; part of lipid digestion
